MP:0003935 abnormal craniofacial development
Mus musculus, Enrichr library MGI Mammalian Phenotype 2017

Set type: genes associated with a phenotype

Genes (49):
Alx3, Por, Bmp7, Cdon, Chuk, Ctnnb1, Dkk1, Dlx5, Dlx6, Eng, Eya1, Fgf8, Foxa2, Foxc1, Frem2, Grhl3, Hand2, Hectd1, Hic1, Irf6, Itgav, Jag2, Lemd2, Tbx1, Men1,
Nfib, Nodal, Otx2, Pak1ip1, Pax6, Pcnt, Rdh10, Rev3l, Rpsa, Setd2, Sfn, Six1, Slc39a1, Slc39a4, Supv3l1, Tcf7l2, Tcof1, Tfap2a, TP63, Trpm6, Tulp3, Twsg1, Vcl, Wdr19
